Joubert syndrome
Homo sapiens, Harmonizome dataset WikiPathways Pathways 2024

An autosomal recessive disease that is characterized by congenital malformation of the brainstem and agenesis or hypoplasia of the cerebellar vermis leading to an abnormal respiratory pattern, nystagmus, hypotonia, ataxia, and delay in achieving motor milestones resulting from dysfunction of ciliary proteins (ciliopathy). (Human Disease Ontology, DOID_0050777)

Link: https://www.wikipathways.org/pathways/WP4656.html
Set type: pathway
Association: protein-pathway associations from curated pathways
Measurement: association by literature curation

Genes (76):
- AHI1 (Abelson helper integration site 1)
- ANKS6 (ankyrin repeat and sterile alpha motif domain containing 6)
- ARL13B (ARF like GTPase 13B)
- ARL2 (ARF like GTPase 2)
- ARL3 (ARF like GTPase 3)
- ARMC9 (armadillo repeat containing 9)
- ARR3 (arrestin 3)
- ATF4 (activating transcription factor 4)
- ATM (ATM serine/threonine kinase)
- B9D1 (B9 domain containing 1)
- B9D2 (B9 domain containing 2)
- BBS1 (Bardet-Biedl syndrome 1)
- BBS2 (Bardet-Biedl syndrome 2)
- BBS4 (Bardet-Biedl syndrome 4)
- BBS5 (Bardet-Biedl syndrome 5)
- BBS7 (Bardet-Biedl syndrome 7)
- BBS9 (Bardet-Biedl syndrome 9)
- CC2D2A (coiled-coil and C2 domain containing 2A)
- CCP110 (centriolar coiled-coil protein 110)
- CEP104 (centrosomal protein 104)
- CEP120 (centrosomal protein 120)
- CEP164 (centrosomal protein 164)
- CEP290 (centrosomal protein 290)
- CEP41 (centrosomal protein 41)
- CEP97 (centrosomal protein 97)
- CETN1 (centrin 1)
- CETN2 (centrin 2)
- CPLANE1 (ciliogenesis and planar polarity effector complex subunit 1)
- CSPP1 (centrosome and spindle pole associated protein 1)
- DVL1 (dishevelled segment polarity protein 1)
- DVL3 (dishevelled segment polarity protein 3)
- FLNA (filamin A)
- INPP5E (inositol polyphosphate-5-phosphatase E)
- INVS (inversin)
- KAT5 (lysine acetyltransferase 5)
- KIAA0586 (KIAA0586)
- MKS1 (MKS transition zone complex subunit 1)
- MRE11 (MRE11 double strand break repair nuclease)
- MTOR (mechanistic target of rapamycin kinase)
- MYO5A (myosin VA)
- MYO6 (myosin VI)
- NEK8 (NIMA related kinase 8)
- NIN (ninein)
- NPHP1 (nephrocystin 1)
- NPHP3 (nephrocystin 3)
- NPHP4 (nephrocystin 4)
- OFD1 (OFD1 centriole and centriolar satellite protein)
- PARP1 (poly(ADP-ribose) polymerase 1)
- PCM1 (pericentriolar material 1)
- PCNT (pericentrin)
- PDE6A (phosphodiesterase 6A)
- PDE6B (phosphodiesterase 6B)
- PDE6D (phosphodiesterase 6D)
- PDE6G (phosphodiesterase 6G)
- PIBF1 (progesterone immunomodulatory binding factor 1)
- RAB3IP (RAB3A interacting protein)
- RAB8A (RAB8A, member RAS oncogene family)
- RAD50 (RAD50 double strand break repair protein)
- RHEB (Ras homolog, mTORC1 binding)
- RHOA (ras homolog family member A)
- RP2 (RP2 activator of ARL3 GTPase)
- RPGRIP1L (RPGRIP1 like)
- SHH (sonic hedgehog signaling molecule)
- SUFU (SUFU negative regulator of hedgehog signaling)
- TCTN1 (tectonic family member 1)
- TCTN2 (tectonic family member 2)
- TCTN3 (tectonic family member 3)
- TMEM138 (transmembrane protein 138)
- TMEM17 (transmembrane protein 17)
- TMEM216 (transmembrane protein 216)
- TMEM231 (transmembrane protein 231)
- TMEM237 (transmembrane protein 237)
- TMEM67 (transmembrane protein 67)
- TTC8 (tetratricopeptide repeat domain 8)
- UNC119 (unc-119 lipid binding chaperone)
- ZNF423 (zinc finger protein 423)
